microRNA set: NONHSAG028293
Species: Homo sapiens
Database: miEAA, NPInter precursor

microRNAs (1):
- hsa-mir-421
